GSK163090
Homo sapiens, DGIdb

Targets (4):
- HTR1A (5-hydroxytryptamine receptor 1A): inhibitor; ChEMBL
- HTR1B (5-hydroxytryptamine receptor 1B): inhibitor; ChEMBL
- HTR1D (5-hydroxytryptamine receptor 1D): inhibitor; ChEMBL
- SLC6A4 (solute carrier family 6 member 4): inhibitor; ChEMBL
